Serous acinar cell, Salivary gland
Homo sapiens, CellMarker 2.0

Cell Ontology: CL:0000622
Papers: Cell surface markers CD44 and CD166 localized specific populations of salivary acinar cells. Oral diseases 2011 (PMID 21973167)
Tissue: Salivary gland
Condition: normal

Marker genes (1):
- CD44 (CD44 molecule (IN blood group)): experiment (PMID 21973167)
